# GOBP_POSITIVE_REGULATION_OF_B_CELL_MEDIATED_IMMUNITY

Organism: Homo sapiens
Source: MSigDB 2026.2.Hs, GO biological process

positive regulation of B cell mediated immunity

Members (26):
BTK, CD226, CLCF1, HLA-E, HMCES, IL4, IL40, KMT5B, KMT5C, MAD2L2, MLH1, MSH2, NECTIN2, PAXIP1, PMS2, RIF1, SHLD1, SHLD2, SHLD3, TFRC, TGFB1, TNFSF13, TNFSF4, TP53BP1, TREM2,
XCL1

Exact source: GO:0002714
